GO term: L-arginine transmembrane transport
Species: Schizosaccharomyces pombe
Database: Gene Ontology annotations
Description: The directed movement of L-arginine across a membrane.
Identifier: GO:1903826
Parent terms: is a L-alpha-amino acid transmembrane transport; is a basic amino acid transmembrane transport
Child terms with annotated genes: L-arginine transmembrane import into vacuole (2); L-arginine import across plasma membrane (1); L-arginine transmembrane export from vacuole (1)
Aspect: biological process
Evidence codes: ISO sequence orthology

Genes annotated directly (1):
- btn1 (battenin CLN3 family protein): involved in, ISO

Further genes annotated to more specific terms (4):
avt3 avt5 cat1 vba2
